neurodevelopmental disorder with white matter abnormalities and gait disturbance
Xenopus tropicalis, Alliance of Genome Resources disease annotations

An autosomal recessive intellectual developmental disorder characterized by macrocephaly, global developmental delay, impaired intellectual development, seizures, behavioral abnormalities, hypotonia, and gait disturbance that has material basis in homozygous or compound heterozygous mutation in the FAM177A1 gene on chromosome 14q13.

Identifier: DOID:0070820
Synonyms: NEDWMG
Parent terms: is a autosomal recessive intellectual developmental disorder; is a Neurologic Gait Disorders; is a Nervous System Malformations
Evidence codes: IEA electronic annotation

Associated genes (1):
- fam177a1 (family with sequence similarity 177 member A1): implicated via orthology, IEA based on FAM177A1 (Hsa)
